Varicose Ulcer
Rattus norvegicus, Rat Genome Database disease ontology annotations

Skin breakdown or ulceration in the drainage area of a VARICOSE VEIN, usually in the leg.

Identifier: DOID:9004272
Synonyms: Stasis Ulcer; Stasis Ulcers; Varicose Ulcers; Venous Hypertension Ulcer; Venous Hypertension Ulcers; Venous Stasis Ulcer
Parent terms: is a varicose veins; is a Leg Ulcer
Evidence codes: ISO sequence orthology

Genes annotated directly (5):
- Esr2 (estrogen receptor 2): ISO PMID:16153823; ISO PMID:18070128
- Hfe (homeostatic iron regulator): onset, ISO PMID:16678024 | susceptibility, ISO PMID:16102632
- Lepr (leptin receptor): ISO PMID:22773832
- Mbl2 (mannose binding lectin 2): ISO PMID:19997692
- Mir21 (microRNA 21): ISO PMID:22773832

Shown not to apply (1):
- Esr1 (estrogen receptor 1): no association, ISO PMID:16153823
